Organism: Drosophila melanogaster
Source: FlyBase gene groups

Mitochondrial rnase p complex (RNASEP-M) (3):
- mldr (mulder)
- rswl (roswell)
- scu (scully)

Nuclear rnase p complex (RNASEP-N) (10):
- Rpp14a (Ribonuclease P/MRP subunit p14 a)
- RNaseP:RNA (Ribonuclease P RNA)
- Rpp20 (Ribonuclease P protein subunit p20)
- Rpp14b (Ribonuclease P/MRP subunit p14 b)
- Pop1 (POP1 ribonuclease P/MRP subunit)
- Rpp21 (Ribonuclease P/MRP subunit p21)
- Rpp30 (RNaseP protein p30)
- Pop4 (POP4 ribonuclease P/MRP subunit)
- Pop5 (POP5 ribonuclease P/MRP subunit)
- Rpp25 (Ribonuclease P/MRP subunit p25)

Gene group: Rnase p complexes (RNASEP)
Identifier: FBgg0001673
Child terms with annotated genes: Mitochondrial rnase p complex (RNASEP-M) (3); Nuclear rnase p complex (RNASEP-N) (10)
